Organism: Canis lupus familiaris
Source: Gene Ontology annotations
Aspect: cellular component
Evidence codes: IEA electronic annotation

Genes annotated directly (1):
- DNAJC11 (DnaJ heat shock protein family (Hsp40) member C11): part of, IEA

GO term: MIB complex
A mitochondrial intermembrane space bridging complex consisting of components of the MICOS complex in the inner mitochondrial membrane, the SAM complex in the outer membrane, a conserved DNAJ protein (human DNAJC11) and Metaxin 1.
Identifier: GO:0140275
Synonyms: mitochondrial intermembrane space bridging complex; mitofilin complex
Parent terms: is a inner mitochondrial membrane protein complex
